trappc2
Homo sapiens, Harmonizome dataset GeneRIF Biological Term Annotations

trafficking protein particle complex 2. The protein encoded by this gene is thought to be part of a large multi-subunit complex involved in the targeting and fusion of endoplasmic reticulum-to-Golgi transport vesicles with their acceptor compartment. In addition, the encoded protein can bind c-myc promoter-binding protein 1 and block its transcriptional repression capability. Mutations in this gene are a cause of spondyloepiphyseal dysplasia tarda (SEDT). A processed pseudogene of this gene is located on chromosome 19, and other pseudogenes are found on chromosomes 8 and Y. Alternatively spliced transcript variants have been found for this gene. [provided by RefSeq, Mar 2010] (NCBI Entrez Gene Database, 6399)

Set type: biological term
Association: gene-biological term associations from literature-supported statements describing functions of genes
Measurement: association by literature curation

Genes (3):
- TRAPPC2 (trafficking protein particle complex subunit 2)
- TRAPPC8 (trafficking protein particle complex subunit 8)
- TRAPPC9 (trafficking protein particle complex subunit 9)
